Organism: Caenorhabditis elegans
Source: GTRD 18.06
Method: at least one ChIP-seq meta-cluster of the factor in the promoter, -1000 to +100 bp from the transcription start site

Bound genes (7):
- C51F7.3 (ncRNA)
- C51F7.4 (ncRNA)
- F44E5.4 (Heat shock protein 70)
- F44E5.5 (Heat shock protein 70)
- rpr-1 (ncRNA)
- ZK994.7 (ncRNA)
- ZK994.t2 (tRNA-Lys)

Factor: Q19306
